GO term: GMP salvage
Species: Aspergillus nidulans FGSC A4
Database: Gene Ontology annotations
Description: Any process which produces guanosine monophosphate from derivatives of it, without de novo synthesis.
Identifier: GO:0032263
Parent terms: is a GMP biosynthetic process; is a purine ribonucleotide salvage
Aspect: biological process
Evidence codes: IBA biological aspect of ancestor; IEA electronic annotation

Genes annotated directly (1):
- ANIA_06993 (xanthine phosphoribosyltransferase): involved in, IBA; IEA
